regulation of tumor necrosis factor production
Gallus gallus, Gene Ontology annotations

Any process that modulates the frequency, rate or extent of tumor necrosis factor production.

Identifier: GO:0032680
Synonyms: regulation of cachectin production; regulation of TNF production; regulation of TNF-alpha production; regulation of tumor necrosis factor-alpha production
Parent terms: is a regulation of tumor necrosis factor superfamily cytokine production
Regulates: regulates tumor necrosis factor production
Child terms with annotated genes: negative regulation of tumor necrosis factor production (24); positive regulation of tumor necrosis factor production (28)
Aspect: biological process
Evidence codes: IEA electronic annotation

Genes annotated directly: involved in, IEA (4):
CD47, FOXP1, MAPKAPK2, TF

Further genes annotated to more specific terms (50):
ADAM10, ADAM17, ADIPOQ, AKAP8, APP, ARFGEF2, ARG2, ARHGEF2, ARID5A, C1QTNF4, C6orf106, CACTIN, CHRNA7, CIDEA, CLU, CYBA, EPHB2, FADD, FXR1, GAS6, GHRL, GHSR, GPNMB, HSPB1, IFIH1,
IGF1, IL12B, ISL1, LEP, LY96, MC1R, MIF, NLRC3, POMC, PSEN1, PTPN22, PTPN6, PTPRC, RARA, SELENOK, SETD4, STAT3, SYT11, THBS1, TIRAP, TLR3, TLR4, TNFAIP3, TWIST1, ZC3H12A
